Organism: Danio rerio
Source: FishEnrichr library GO Biological Process 2018
Set type: genes annotated to a Gene Ontology biological process

Genes (39):
tp53, casp9, bcl2l16, bik, caspa, igf2r, aifm2, lats2, scrib, bbc3, pmaip1, tradd, tnfrsfa, baxa, mtch2, casp2, casp3a, rela, melk, phlda3, fas, jmy, kctd13, badb, bmf1,
hdr, baxb, bnip3, caspb, fadd, pawr, dusp6, bida, casp8, zgc:153993, bnip3lb, lats1, bmf2, bnip4

Gene list: positive regulation of programmed cell death (GO:0043068)
